Organism: Mus musculus
Source: Rat Genome Database disease ontology annotations
Evidence codes: IAGP association of genotype and phenotype

Genes annotated directly (1):
- Adamts1 (ADAM metallopeptidase with thrombospondin type 1 motif 1): IAGP from MouseDO

Further genes annotated to more specific terms (214):
Abl1, Ace, Acta2, Actg2, Actl6a, Adam10, Adam12, Adam17, Adam19, Adcy6, Adm, Adra1a, Ager, Agt, Akt1, Ankrd11, Aqp2, Arg1, Arg2, Arid1b, Arv1, Asxl1, Atp13a2, Avpr2, B2m,
B3gat3, Bdp1, Becn1, Bmp4, Bmp7, Bnc2, Braf, Camk2b, Casp12, Casp3, Casp7, Casp9, Cat, Ccl11, Ccl2, Ccl20, Ccn2, Cd14, Cdc42, Cdh1, Cfl1, Cic, Clcnkb, Cltrn, Col1a1,
Col1a2, Col2a1, Col3a1, Col4a1, Crebbp, Csf1, Csf1r, Csnk2b, Cyp19a1, Cyp2j9, Ddit3, Ddx3x, Deaf1, Dmd, Drd1, Ebf3, Edn1, Egr1, Eln, Ep300, Ercc2, Fbn1, Fgd1, Fgfr2, Flna,
Fn1, Foxf1, Foxp1, Frrs1l, Gabra4, Gabrb2, Gfer, Gja1, Gja4, Gja5, Gjb2, Gjb6, Gli3, Gnas, Gnb2, Havcr1, Hes1, Hey1, Hey2, Hif1a, Hipk2, Hnrnpk, Hoxa11, Hsd11b2, Hspa5,
Htr2a, Icam1, Idh2, Ifng, Igdcc4, Il1b, Il1rn, Irf1, Irf5, Itpr1, Kansl1, Kat6b, Keap1, Klhl40, Kmt2a, Kmt5b, Lama1, Lcn2, Lrp5, Ltbp4, Lum, Magel2, Man2b1, Map2k2, Mapk1,
Mapk3, Med12, Med13l, Mir494, Mmp7, Mmp9, mt-Nd5, Mtor, Muc20, Naa15, Nf1, Ngf, Nos1, Nos2, Nos3, Notch2, Nppa, Nppb, Nppc, Npr1, Nqo1, Optn, Otoa, Pak2, Parp1,
Pax2, Pcgf2, Pdcd1, Pdcd10, Pdgfb, Pglyrp3, Pigq, Pik3ca, Pms2, Postn, Prmt7, Ptger1, Ptger2, Ptges, Ptgs2, Ptpn11, Rela, Relb, Rere, Rfxank, Robo2, Romo1, Ryr1, Sacs, Scnn1a,
Scnn1b, Scnn1g, Sell, Serpine1, Setbp1, Setd5, Shh, Sin3a, Skil, Slc2a10, Slc34a1, Smad3, Snai1, Sod2, Sox5, Sptan1, Sptbn4, Tbl1x, Tbx18, Tbx4, Tbxas1, Tfap2a, Tgfb1, Tgfb2, Timp1,
Tlr9, Tnf, Tnfrsf11b, Tnfrsf1a, Tnfrsf1b, Trp63, Trrap, Tsc1, Tubb5, Ube2a, Ugp2, Vars2, Vhl, Wdr44

Disease: urinary tract obstruction
Identifier: DOID:5200
Synonyms: obstructive uropathy; urinary obstruction
Parent terms: is a urinary system disease
Child terms with annotated genes: ureteropelvic junction obstruction (10); hydronephrosis (102); urethral obstruction (28); bladder neck obstruction (16); ureteral obstruction (102)
